Compound: Nek2-IN-5
Species: Homo sapiens
Database: Probes & Drugs

Targets (11):
- AURKA (aurora kinase A): biochemical pActivity 7.1
- BMX (BMX non-receptor tyrosine kinase): biochemical pActivity 6.08
- CHEK1 (checkpoint kinase 1): biochemical pActivity 6.25
- JAK2 (Janus kinase 2): biochemical pActivity 6.66
- MAP2K1 (mitogen-activated protein kinase kinase 1): biochemical pActivity 6.26
- MAP3K11 (mitogen-activated protein kinase kinase kinase 11): biochemical pActivity 6.5
- MAP3K7 (mitogen-activated protein kinase kinase kinase 7): biochemical pActivity 6.62
- MAP3K9 (mitogen-activated protein kinase kinase kinase 9): biochemical pActivity 6.57
- NEK2 (NIMA related kinase 2): biochemical pActivity 7.21
- NUAK1 (NUAK family kinase 1): biochemical pActivity 6.92
- TBK1 (TANK binding kinase 1): biochemical pActivity 6.13
